Gene set: PMC3607232-mmc1.xls-MLLN Prom RS411-MLL Prom RS411 KMT2A
Species: Homo sapiens
Database: Enrichr library Rummagene transcription factors
Study: PMC3607232
Set type: gene sets mined from supplementary tables of open-access papers
Resource: https://rummagene.com/

Genes (1812):
PTPRR, SMPDL3A, CRTAP, CTSC, VILL, ZMYND12, RCSD1, VPS36, GSR, MTERF4, CHEK1, CCDC6, SLC11A2, POLK, GLRX5, RO60, FAM111A, ATP5F1A, ICA1L, RAP1B, REPS1, KLHL42, IER5, RNF170, ADGRF3,
LIG4, DDHD1, ATP10D, TWSG1, DNAJC15, HINT3, ERO1A, TPST1, MYL12A, KIF18A, SYNJ2BP, PTPMT1, IBTK, WBP4, ATP6V0D1, RCBTB1, STXBP5, SNX13, ABHD13, MCL1, SKP2, VRK2, PRICKLE1, TSGA10, SERBP1,
N4BP2, VWA8, TOPORS, FANK1, DCBLD1, ST7, GTF3C4, TNRC6B, PLAG1, HS2ST1, KBTBD3, DNAJC25, IMMP1L, SSBP2, ELP1, SPRY2, COX6C, NDUFAF6, SPIN4, STBD1, KIF11, BRAF, GAS7, CEPT1, ELF1,
CAND1, H3-5, CD164, ZBTB25, TIFA, ZSCAN25, RIPK2, MEST, SLC38A1, GPATCH11, AFTPH, AMD1, RAP2A, AMACR, H2BC11, PRB3, UCK2, MFSD11, ARL3, CD70, TMEM131, PTMA, PTPN12, FBXO45, STAG2,
HNRNPR, MANBA, TCP1, C8orf44-SGK3, MSL2, NCOA2, HOXA7, EIF4E, ANP32E, CDC73, NAP1L4, ALG5, DCLRE1A, NRIP1, CBR4, HIF1A, MSRA, SERP1, CALHM6, MED20, SLC71A1, SLC35A5, TRUB1, NDUFC2, STK38,
CTAGE15, HMGB2, MFAP3, AKR1B1, CHD9, LUC7L2, KTI12, TNFAIP8, GLUD1, PPP3CA, SGTB, MKI67, ZNF292, PITPNC1, RAB2A, KRIT1, ZMPSTE24, ST3GAL3, PTEN, ADAM9, SRD5A3, MOB1B, TDP2, RAPGEF6, NEK7,
NKIRAS1, CCND3, ANKRD37, MIMS1, GALC, PAX5, PARP8, HMBOX1, INTS14, TTBK2, NIPSNAP3A, ATOSA, SRSF8, ACOT13, FEM1B, MKLN1, PRPF40A, UBC, CWC27, MED13L, DR1, CCNYL1, DDB2, TOR1AIP1, ZHX1,
UBL3, RNF220, LETM2, TBC1D14, IFT80, PLCL2, EDEM1, ARL9, LDLRAD4, PCDHGC3, AP1S2, NAPEPLD, CCDC69, MBIP, SATB1, OSGIN2, HIPK3, ZEB2, WDR27, H2AC4, PGGT1B, MAP3K8, EIF5B, PRPF39, HEXIM1,
CEP170, SRSF2, LPAR6, XPR1, EXOSC3, BTF3, TOP1, OTUD4, SIDT1, NDUFAF2, PAK2, METTL9, KBTBD8, MINPP1, VPS13A, TMEM70, KAT2B, NUP58, RRAGC, SMARCA5, MED28, HERC4, PMPCB, TFRC, ZBTB1,
ACBD3, FLT3, ZNF639, DSE, POLE2, BMP2K, SAR1B, ERCC6L2, LCLAT1, SMARCE1, CD38, SRP54, TATDN3, VPS33A, RPAIN, PMAIP1, SPCS1, AMOTL1, CCN2, B3GALNT2, MACIR, FBXW11, OSR2, ETV6, DUSP1,
LPXN, NEK9, COX18, PROSER1, TMF1, MTR, NARS2, FAM3C, KCTD9, CDK8, METTL15, TPX2, SPTBN1, ZNF638, VLDLR, DNM1L, FNTA, TMX1, VGLL4, RIF1, FBXO28, MTO1, DOK3, AGPS, MBOAT1,
PLPP5, CMC2, BAZ1A, STYX, DCAF6, RAD54B, CCDC7, SLC35F5, TRAPPC12, KLRK1, FNIP1, PAXIP1, ANKRD17, ASPH, CAPZA1, STK39, KCTD20, RBBP5, DCAF10, PBX3, RNMT, SDHAF3, PJA2, GLRX2, BMPR2,
CHPT1, USP45, PRMT3, LACC1, CUL1, PPP2R5A, GANC, TRIM24, TNPO1, RELCH, ZBTB10, CAB39L, SAP30, CASP3, SEC24B, RAB14, ATP2C1, ITM2B, RASSF1, FGFBP3, FKBP3, SCML4, GOLIM4, CXCR4, CPD,
MTHFR, REV3L, TRPM7, STAM2, INTS9, DTWD1, BLOC1S5, ZNF397, SKIDA1, NDUFAF7, CASD1, GPR176, PCBP1, SYPL1, KRAS, STARD7, PREPL, TSLIG1, RUFY3, PARP12, SNTB1, FRMPD1, NNT, POLR2B, SNX16,
TMEM230, ZCCHC8, DOCK4, CEBPZ, ABRACL, TUBA1B, NSL1, GADD45A, MAPRE2, MYCBP2, PDHX, CEP55, WDR11, ASCC3, DIP2B, KIF2A, POLR3G, UQCRC1, ABL1, IMPA1, FNBP1L, PRP4K, IFT88, KLHL13, MRPL39,
ZHX2, FANCL, MARK1, GPR63, RUSF1, PNMA1, APBB2, HOMER1, LRRC28, ASB3, XPA, CEP350, TNFSF4, NCBP1, VPS13B, LHFPL6, JKAMP, MLLT11, RBBP4, CCT4, ECPAS, RNF149, SLC25A32, PHF11, CCPG1,
SNX30, PCNP, MLH1, VIRMA, METTL15P1, SLC22A16, KIF5B, FUT8, GREM1, PARK7, SLC7A6, SENP6, ARL6IP5, DDX31, UQCC6, USP1, NREP, COG8, DEPDC1, DTD2, PURA, WDR91, ARL6IP6, PGRMC2, WDR53,
KCNK12, CIP2A, SMIM14, HEXIM2, PIGY, MIS18BP1, FOXO1, CILK1, RBM33, DRC8, PPM1L, CIITA, CCNC, PTK2, TMEM123, ADAR, ZFP30, HNRNPD, MIDEAS, ZC3H15, NADK2, ORMDL1, DIPK2A, USP53, TRIM33,
ATAD5, SLC35G1, SPIDR, NDUFC1, PSMG2, FAM133A, MDFIC, TEX10, CNOT2, BLTP3A, RASSF5, MIA2, PDE4DIP, MTBP, NSMAF, TTC7A, RSBN1L, CCNJ, APPL1, SLFN11, RORB, ZNF846, GGH, HADH, ATP1B3,
PTDSS1, FRYL, OIP5, PLPP1, ACO1, ZNF696, QRSL1, SLC44A1, ARHGAP5, RAD21, RASSF3, DPT, AZIN1, SHPRH, ZNF280D, MTMR6, GRK4, PPID, IPMK, PCGF5, SOCS2, SLC25A13, TMA16, SCAMP1, KDSR,
ADH5, ROCK1, SCAF11, ZRANB3, CLASP1, DCK, TIGD2, CD47, TTPA, BTG1, SC5D, NDUFS6, EMB, IRF2BP2, CDKN2AIP, TM2D3, MTERF1, CDC40, UBE2D1, MAP3K5, MEX3C, VAPA, GCFC2, LRRFIP2, HSPE1,
TTC3, PAPOLA, CHAC2, HECTD1, MAN1A2, TSTD2, ABCE1, BTBD1, CPSF2, OSBPL1A, EPM2A, ZBTB40, PEX2, MEIS1, TTC14, FAS, ITGA4, TOP2B, CDK9, ALG6, CTAGE8, ARNT, EBAG9, MOV10, TRIP11,
SLMAP, WDR76, HNRNPU, RWDD4, EPB41L2, CPSF6, PRSS12, TXNDC9, KCMF1, CNOT11, UHMK1, MTREX, GAB1, H3-3A, DBR1, IVNS1ABP, INTS2, UBXN2B, COPS2, PDIA4, WDFY3, AK3, ADAM10, METTL6, CLEC14A,
METTL21A, PLXNC1, WASL, ALG2, TSC22D2, PIBF1, ELP4, HIVEP2, FNDC3A, TRANK1, CACHD1, WEE1, NIPAL2, PITHD1, PRH1, BRIP1, ZFHX3, TMEM38B, EZH2, PRRC1, ADAM22, UBXN7, NHLRC3, KLHDC1, ZC3H14,
PDLIM1, IKZF1, CCDC138, PARP9, HBB, CDK17, HOXA9, FAM177A1, TYW5, WNK1, FAM78A, NAA16, OSGEPL1, DPH5, OTULIN, CDKN2C, NID2, TM2D2, FAM8A1, ANGEL2, USP33, ZNRF1, BCAP29, TM9SF3, SOX4,
ZFP91, ITPR2, PDCD6IP, HAAO, CHST11, SOS2, TLK1, RIC1, ACAT1, MARVELD1, APBB1IP, FBXO5, DNAJB14, HEATR5B, PAIP1, ATAD2, CRKL, SPATS2L, LAMP1, F2R, SNX25, SPATA17, STRADB, SPEN, SDCCAG8,
NFATC3, GABPA, FAM162A, TP53BP1, NCAPG, H2AX, ST8SIA4, PPP2R5C, ARPP21, DBF4, RWDD1, SREK1IP1, CDKN1A, LRRC58, IKZF2, PALM2AKAP2, MAPK6, SCCPDH, HERC6, FUT4, SIAH2, E2F8, PSMG1, COQ8A, GABPB1,
FBXO8, APBA1, GRSF1, TOR3A, KDM6A, PIP4P2, GORASP2, PBK, PRDX1, SINHCAF, MAML1, TNKS, FANCM, APC, KLHL20, IVD, YBX3, DOCK7, POGLUT3, CBFB, BLTP3B, NLN, TDRD3, PHKB, BLK,
SOS1, IGFBP7, ZZZ3, MCUB, COCH, CENPN, FAIM, ANAPC5, GLMN, RHOBTB3, STARD4, PKD2, MBNL3, NSMCE3, ENC1, MANEA, RESF1, NEGR1, FBXL5, ARID4B, TMEM165, NOL8, TPGS2, GNB4, AMMECR1,
PHC3, TBCC, ZNF346, BCLAF1, TMEM243, NSD1, EIF4H, PRPF38B, AZI2, SYT1, BACH2, TMEM267, DCAF13, RAP2B, RALBP1, IQCB1, MCEE, BPNT2, GPX7, FKBP5, CCNT2, COMMD10, TRAPPC11, MRS2, FGD6,
DTX3L, ERG, FGF9, MAN2A2, NAA15, HASPIN, LSM14A, PIK3CA, LNX2, PHIP, NXPE3, CDK5RAP1, ANKRD50, ANKIB1, NUDCD2, HOOK3, PAN3, SFT2D3, NDUFC2-KCTD14, ECHDC1, CACNB4, TRIM8, CHIC2, PROS1, SKP1,
SGPP1, PHF10, ARSK, MAML3, SLAIN1, MYB, UVRAG, PDSS1, NPC1, TMEM68, PRRG4, SLC25A40, HPS3, DNAJB6, PPM1B, CDK14, EPC1, MBD4, HSF2, ATP11B, PDE3B, LYN, PSMD6, REEP3, ZDHHC3,
GALK2, SLF1, PNP, HBD, DIS3, REST, UBN2, RCBTB2, ITPKB, TMEM64, BBOF1, LRRC8C, DLAT, PAG1, RWDD2B, TMPO, FBXO11, CEP85L, CCDC122, DAD1, DMTF1, CNOT6L, RIGI, PRB1, UBE2H,
THAP1, IL17D, OTUD1, BCL2L11, DHX29, NAA38, FDFT1, CCNL1, OCIAD1, PRKAA1, CD24, CERS6, CPEB2, PDS5B, CAPN7, PIGK, FAM43A, HSD17B11, BCAT1, SELENOT, MGST2, ANXA2R, ITSN2, NAB1, RBM26,
NFAT5, ZFC3H1, UBE3D, ZC3H12C, AP3M1, SLC1A4, GRB2, TOMM70, LYSMD2, USP24, TTC21B, GNPDA2, ABHD15, KCNMB4, GNG5B, N4BP2L1, WDR26, UFL1, TBC1D5, UBASH3B, NOL7, TBC1D19, MTIF2, TAF4B, PODXL,
IDE, KMT2A, KIAA0825, HERC1, H2AC8, HSPD1, HNRNPA0, SMAD9, DNAJC21, NUSAP1, RABGAP1L, ZNF655, CARNMT1, MTERF3, RWDD2A, KHDC1, MBLAC2, EEF1AKMT1, CRTC3, PPP4R3B, EXOSC8, ETS2, TRA2B, SESTD1, IFIH1,
UAP1, FH, NR3C1, SLC16A1, ZNF277, E2F7, PELI1, RRM2B, RCHY1, TMEM169, LYPLA1, EXOC6, PPP1R3B, PHLPP1, NVL, PNO1, FBXO34, KIF20B, SERINC5, MAPK14, MAP4K3, FNIP2, ZC3H13, CCDC148, PIGF,
IGF1R, PPM1H, CRIPT, MTMR2, TBC1D4, NIN, POLR1D, PHF19, HADHB, ADK, FOXP1, PLAA, ORC5, ATP6V1H, FAM114A2, ZNF398, ANKRD13C, UBE2K, HNRNPF, YAF2, AP3B1, ZNF518A, BLOC1S4, SPCS3, HADHA,
ACTA2, SAMD4A, WT1, STAMBPL1, GPR137C, ITGAV, SYNCRIP, RPAP2, FOXJ2, CDC42SE2, IGF2BP3, UBXN2A, ERLEC1, RNF125, RNF145, NFE2L2, SMCHD1, CISD1, XRN1, ATR, NSD3, PPCS, QSER1, ATP5PF, AASS,
CD274, AP3S1, HACD3, EAF1, PLEKHF2, BTAF1, MAP3K20, PPTC7, GPR150, RARS2, KCTD12, IARS1, MFSD1, EFR3A, PKIA, TMEM87A, DEPDC1B, UTP3, DONSON, PRH2, PRKCE, TIA1, FRY, PKP4, TSHZ1,
AEBP2, PARP14, KLRC4-KLRK1, LRRC8D, ATL2, SLC35A1, SECISBP2L, ZC3HAV1L, DNAAF10, PLCB1, CHCHD7, RAF1, SETDB2, CAAP1, AKIRIN2, ESYT2, MAGI3, NEMP2, SPIRE1, AASDHPPT, RICTOR, CPLANE1, EXO5, G3BP1, MCFD2,
SMYD3, PPP1R12A, TIPARP, POFUT3, MRPL36, SLC39A8, TMEM220, RBM15, FAM227B, POLH, MIX23, SMARCA2, MLLT3, ELOVL5, BAG2, IRAK1BP1, PPAT, RPL15, EEA1, HENMT1, PECR, PROM1, IGF2BP2, AFF1, CYTIP,
MRE11, CAMK2D, AHI1, FBXL4, RAP1BL, BAHCC1, ASPM, SMAP2, PM20D2, TSC22D1, NFYB, RCN1, YY1, FOXJ3, TGS1, FAM133B, PICALM, SMC4, ZNF777, ENDOD1, PDF, VEZT, PDS5A, MAT2B, ELMOD2,
MTX2, MMP14, CCDC88A, TGFBR2, PRDX6, KDM1A, SYK, HSPH1, ANKRD42, RBBP8, ANKRD40, MAP3K1, GLUD2, PYCARD, CFLAR, NOCT, NFKB1, TMEM117, RPL36A, SLC35G2, DZIP3, CGAS, ZNF326, MRPS30, DOCK11,
KLHL24, OXCT1, SLTM, ERAP1, RC3H2, NDUFB9, YWHAZ, RAVER2, TNFSF13B, POLR1F, SMC2, PSPC1, NOP14, PRDM2, PRELID3A, KPNA3, ANAPC10, RBM43, RNF10, FMNL2, GAB2, CRAMP1, IL15RA, LMO4, ANKHD1,
RANBP9, KAZALD1, ARL15, ARID1B, AKAP13, FBXO36, ANKRD26, MGAT4A, ATP2A2, SLFN13, PIGL, HNRNPK, STIM2, JMJD1C, SRP9, PLEKHM3, SMC6, PEX3, TYMS, AASDH, ZBTB35, DIS3L, PCNX4, PUS7, MED30,
CHORDC1, ZNF507, WASF1, MTF2, CENPC, RDX, RIOX2, NIPSNAP3B, IFT74, TEX2, LCA5, ATP8A1, LAPTM4A, P4HA1, PSMC2, UCHL5, GTPBP10, CHD7, IL6ST, PARP4, MEF2A, EOGT, CCNYL2, MRPL19, REV1,
TMEM245, BORCS5, SEC31A, RBM12B, FNBP4, CYBRD1, PSMA1, ANKHD1-EIF4EBP3, CTAGE9, ASNSD1, FNBP1, ATG12, PXT1, ITFG1, RNF19A, HOXA10, B3GLCT, ZSCAN26, TBC1D31, CEP44, ABCB10, ATE1, SETD5, PTGES3, UBA5,
STK17B, MRPL18, NT5E, INTS8, CGGBP1, SOD2, TTL, HAGH, DRAM2, CEP192, TMEM65, ANO6, PLD1, DSTYK, CTAGE4, RNF34, PGM2, AKAP9, ADRB2, ECI2, S1PR1, TMEM60, DUSP22, CEP63, KCTD3,
TNFRSF11A, ZDHHC21, HMGB1, ZFAND1, CREB3L2, STAT1, FHIP2A, BBX, SRI, ZSWIM6, NEK1, ABHD17B, HLX, DECR1, DERA, LSM1, NUDT6, SQLE, CAMKMT, TRIM25, SLC35B4, RB1CC1, SKA3, SCLT1, MELK,
VCPIP1, FBXO42, CTAGE1, SLC35A3, MKRN2, FCHSD2, IRF2, ZC3HAV1, CDC37L1, SCARB2, SKIC3, NCBP2L, EYA1, THAP2, LRRC2, RUNX1, TXNDC16, EAF2, HMMR, RAG1, HPSE, CNST, TWF1, MAP3K14, CEP120,
NUDT15, AHCTF1, EDEM3, CD109, BCL11A, SLC25A36, PIGN, DPYD, EIF3E, TTC32, LRRC1, ACBD6, AK5, ACAD11, AGPAT5, DCPH1, CASP8, STX17, CLASP2, MCTP1, GLG1, LNP1, L3HYPDH, HHEX, UQCC3,
PEX1, ANKRD49, LNPEP, SETD7, PET117, NEMF, POPDC1, E2F5, EPC2, RPL5, NUDT9, LARP1B, ATXN1, WDR33, FEM1C, FIP1L1, ARGLU1, ZNF786, GGPS1, DCUN1D5, PRB2, AGO3, TEX30, GOLPH3, NLRC5,
ARHGEF7, CEP78, CCNY, SND1, HSDL2, TNKS2, CCNYL3, STXBP5L, MYO5A, BCL6, CDPF1, VDAC1, DLGAP5, GPCPD1, RAB12, PAICS, ATG3, NAF1, HTR7, XKR4, TMEM50B, SACK1D, TRAF3IP2, SREBF2, MYL12B,
ZFP36L2, BICD1, ADIPOR2, PTGER4, GLT8D1, MPZL1, CDC25A, ARFGEF1, ME2, RAB33B, FAHD1, IRAK3, LIMA1, CLK4, MON2, PLEKHG3, MGAT2, USP6NL, ABRAXAS1, UBE2J1, TXNDC15, AVEN, CTCF, DNAJC25-GNG10, PPHLN1,
RUNX2, ZFR, TPD52, UNC50, ZCCHC2, WIPF1, FLI1, ACSL3, PPP3R1, PHTF2, ZBED5, EFNB2, FBXO33, AMDHD2, PSMD14, RNASEH2B, DCAF7, BRWD1, MYO18A, NUBPL, RTN4IP1, UBQLN1, DCP2, TFB2M, EEF1A1P5,
TUT4, PPIC, FRS2, ADSS2, ZNF410, SHLD2, FAM120A, AP4E1, WTAP, TRAPPC8, SARAF, TRAPPC6B, DPY19L4, FAM135A, NDUFB1, NELFA, CEP83, GIN1, GALNT2, PRMT9, ARID4A, MEF2C, L3MBTL4, MND1, SEC61B,
GPSM2, TMEM168, ZNF136, FBXW4, DMXL1, ISCA1, ARHGAP10, FBXW7, USP13, CTBS, NOG, BAZ2B, MAP4K5, TBX18, EFCAB3, GUCY1A1, KIAA1328, TEFM, EID2B, DHRS7, CMC1, XBP1, MAN2A1, KLHL11, MEMO1,
SEPSECS, ENTPD5, IFNAR2, GPBP1, ZNF143, ADAT2, CDKN1B, HSD17B12, RPS27L, SLC39A10, COA5, MMS22L, SMAD1, UGDH, WRNIP1, ZC4H2, ESCO1, MAD2L1, ERC1, ATP5IF1, KIAA1958, PTCH1, NOA1, CDC50A, FAM91A1,
PLPBP, AGL, RNF146, PDE7A, DNAAF2, XPO5, ATP6V1C1, ARSB, TAPT1, BAG4, ZCRB1, CBLB, HIBCH, YTHDF3, LEMD3, EIF2AK3, DSCC1, MRPL57, CCNE2, PPP3CB, DICER1, RAD51AP1, KAT6A, HDHD2, CENPP,
USP43, PCM1, KPNA4, ARL5B, VAV3, PPP4R3A, LATS1, PHTF1, LIN54, ARID5B, PFN4, ZCCHC7, THUMPD2, DYNC1H1, CYFIP1, CCNB2, GDI2, CDK6, LRRC34, CENPE, BYSL, CRISPLD1, RBX1, NAA30, TFDP2,
PMS1, CDK13, DNAJB9, TARBP1, TMEM41B, EPM2AIP1, GLS, TBC1D8, GNG5, TATDN1, PGBD1, MTHFD2L, DYRK1A, ARHGAP18, RERE, KHDC1L, PABPC4, MRPL21, RINT1, SELENOI, RHOH, APOLD1, ZKSCAN8, LRRCC1, RBM48,
TRAK2, VPS54, CHCHD1, UBP1, GPATCH2, TRAF6, GTF2E2, OPN3, NCOR1, XRCC2, ASAP2, RFC1, TICRR, TXNRD1, GNAQ, ZBTB41, FBXO4, EXOSC6, ZFP82, USP39, RPL36AL, GCLM, ANAPC13, CCDC34, GPR75-ASB3,
ACAA2, DAAM1, DOP1A, HEXA, DPYSL2, PPP1CB, ARAP2, DGKD, PPP2R1B, MED13, LMBRD2, PRDM1, NCOA7, DENND1B, CDKN3, ATL1, TWIST1, IRS1, HMGN3, MRPL13, DGUOK, TRIP12, EXOSC7, FAF1, RAP1GDS1,
PDE12, MTPN, ANKRD46, NEDD4, ERMP1, KMT2E, NHLRC2, RRAS2, GATAD1, MTHFS, SPCS2, RBM28, ATRNL1, CERT1, LMO2, ATXN7L1, LRRK1, SETD2, NRP1, EPB41, DNAJC2, PRB4, MPC2, SPIN1, DOCK8,
HDDC2, HEXB, RCL1, RNF168, RRAGA, MEIS2, STEAP3, TMEM41A, AGTPBP1, LSM6, MID1IP1, APIP, CAT, GPR180, EIF2A, IFT122, TTC39C, AAK1, YWHAG, DIPK1C, NBAS, DLG1, ALDH5A1, RMI1, UHRF2,
GEN1, CDCA2, GXYLT1, USP38, SRPK2, JAK2, ARL14EP, NCK1, HBEGF, SDCBP, ULK4, RNF139, GAB4, PIK3CD, SFXN2, GALNT7, CTNNAL1, ZNF592, MBNL1, LRIG1, DTNB, HLTF, LAMP5, ARID2, ERCC8,
CREBZF, ZMYND11, SLC12A2, ETNK1, TAF2, PPP3CC, CSPP1, BCL7A, BCL2, NCBP2, ZFYVE9, EBF1, ACBD5, FRMD4B, FZD3, MOB4, GMPS, CCSAP, LRCH1, SUPT3H, HMGA2, ABCD3, LBH, KIF23, PSMD12,
SLC30A5, MPHOSPH10, SLC25A3, SAV1, XRRA1, KCNQ5, SYNJ1, TBC1D2B, CITED2, ITPRIPL1, PGM3, AP5Z1, TCEA1, R3HDM1, CDC27, ITPRID2, ASAH1, TNPO3, MINDY2, SLC35E3, FBXW2, CDC42SE1, KLHDC2, SMAP1, CEP76,
NR2C1, ADAM17, PRIMPOL, OPA1, LMNB1, PDLIM5, ATAD2B, MTCH2, TBK1, SGK3, ARHGEF6, ATG10, ARPP19, ABITRAM, PDPN, ANKAR, SGO2, STK38L, HINT1, TMEM62, TUBGCP3, ORC3, AFF4, TP53I13, LEF1,
LRR1, CTBP2, METAP2, SLC67A2, USP47, SEC22B, RSBN1, PCMTD1, CLOCK, GFPT1, ME3, RHBDD1, CDK19, GDF11, CELF2, IGHMBP2, NIPBL, NIP7, UBTF, ZNF800, MTDH, QTMAN, EEF1A1, CNIH1, PARP16,
PGBD2, WDFY2, ZFX, CTAGE6, TRIM14, MYO10, STT3B, RNF135, TCF12, PELI2, STK26, ST7L, SLC9B2, SLAIN2, SIK2, DERL1, GEM, PLAC8, CD55, RMND1, NUDT3, BCR, REL, UBR3, NUP88,
UBXN4, ASH2L, HP1BP3, PPA2, ERBIN, FRAT1, LEPROTL1, PTBP3, CLCN6, ZMAT3, DDHD2, PIGP
